Relations of Homo sapiens TCOF1 in MSigDB transcription factor motif sets, through Pathway Commons

TCOF1 has its expression controlled by ELK1; GABPA; GABPB2; LEF1; MAX; MYC.